REXO4 (RNA exonuclease 4)
Homo sapiens, ChEA3 tissue library, skin

Content: genes co-expressed with the factor in samples of this tissue

Co-expressed genes (300):
YKT6, PES1, NELFB, SENP3, U2AF2, EIF5A, PDAP1, SGTA, ZNF787, ZMYND19, ATAD3A, CDC37, PTGES2, PTPA, POLDIP2, PRPF19, FPGS, GTF2H4, DDX54, IRAK1, DOHH, ZNF777, RBM42, UBE2M, ADRM1,
SLC25A22, WDR5, PFN1, ZNF205, HDGF, TUFM, RALY, CHTF8, AAMP, SIGMAR1, DPP3, ZNF653, RPS6KA4, RAB35, GTF2F1, PSMD3, MAF1, KLF16, RIC8A, NCLN, AP1S1, PPP1R14B, MRPL4, TRAF7, DDRGK1,
HSF1, TOMM40, COPE, CHMP1A, CLPTM1L, TBL3, PKM, SLC52A2, VARS1, AHCY, MRPS34, MRPL12, SCAF1, RP11-343C2.11, HSPBP1, FKBP8, SF3A2, PFDN6, CCDC86, THOP1, BAX, TSSK6, TPD52L2, STUB1, PPP6R1,
TMEM250, TMED9, PPP4C, UBE2J2, ARHGDIA, ZBTB45, RAB5C, IMPDH1, RNF167, ENTR1, ELK1, ALYREF, RAB1B, NACC1, INO80E, CDK16, MTA2, WDR18, GNB2, HOMER3, SF3B4, NMT1, MEPCE, APH1A, GFER,
SZRD1, PPP5C, RCC1L, SNRPB, PPAN, LRRC73, SART1, PRKAR1B, STRN4, CALM3, EIF3B, DNAJC11, DRAP1, NSMF, KLC2, INTS5, PPM1G, E2F4, NFKBIL1, CCDC124, PRKCSH, UBE2S, LRRC59, USP5, ERF,
GSK3A, CD2BP2, RRS1, SND1, AKT1S1, TSR3, HIRA, ISY1-RAB43, URM1, KCTD17, STX5, PACSIN3, PSME3, PRMT1, TRMT61A, CARM1, ARFIP2, MAP2K2, BOP1, DLST, TTLL12, MRM1, GOT2, ARMC6, LSM4,
MGAT4B, RANGAP1, INTS15, STARD3, ATXN7L3, GRWD1, FSCN1, SLX9, DHX37, ELAC2, UPF1, DGKZ, KHSRP, TWNK, UBA1, MRPL38, LONP1, PFKP, PTBP1, KCTD5, RNF126, BSG, PPP2R1A, RPS2P5, TRIP6,
RAB5IF, MLF2, TSPAN17, NOC2L, C1QBP, CFL1, AP2S1, TSEN34, TMUB1, CSK, SLC25A1, FLII, ECSIT, MAP7D1, UBE2I, CSNK1G2, GET3, SHMT2, RP11-80H5.5, SNRPA, NUDC, CLTA, RRP7A, TRABD, DDX49,
XAB2, TAF6L, BCL2L1, CHLSN, PEX5, PPP1CA, PDF, MCAT, B4GALT2, CENPB, TSSK5P, NOP2, CTU2, TRAP1, DUS3L, RNF40, CDC34, FBXL19, LRFN4, SMARCB1, TRMT1, BAK1, RABL6, CYC1, NDOR1,
RELL2, MED24, RNPEP, MARS1, FARSA, CCDC106, GIPC1, MRPS2, SLC39A7, TRAF4, TMEM102, SPINDOC, PRELID1, POLRMT, ISOC2, VASP, RAD23A, FZR1, PEX14, SNAPC2, HGS, GPS1, KEAP1, ADAT3, FXR2,
ENDOG, TAB1, ATP13A2, ZNF598, SLC25A39, HNRNPAB, BAHD1, CALR, FAU, DHX34, RPL28, RAVER1, DVL1, TNFRSF12A, ACOT7, DNAJC5, GTPBP6, OGFR, RELA, CIZ1, PNPLA6, LMNB2, CLUH, CCT7, UBTD1,
SMG5, TFE3, GEMIN4, ARF3, ESRRA, DAZAP1, BTBD2, SIRT6, CCAR2, TRIM28, EIF3G, NPM3, REXO1, CTDNEP1, DCAF15, SF3B2, RPN1, PPP1R26, ABHD16B, ECI1, SDF4, SLC38A5, DDX23, FADD, ZNF865
